Organism: Mus musculus
Source: miEAA, miRWalk GO mature

microRNAs (1):
- mmu-miR-124-3p

microRNA set: GO0051637 gram positive bacterial cell surface binding
